Organism: Rattus norvegicus
Source: Gene Ontology annotations
Aspect: biological process
Evidence codes: ISO sequence orthology

Genes annotated directly: involved in, ISO (4):
Il1rl1, Havcr2, Lgals5, Il33

Further genes annotated to more specific terms (4):
Ascl2, Il4r, Jak3, Tnfsf4

GO term: negative regulation of T-helper 1 type immune response
Any process that stops, prevents, or reduces the frequency, rate, or extent of a T-helper 1 type immune response.
Identifier: GO:0002826
Synonyms: down regulation of T-helper 1 type immune response; down-regulation of T-helper 1 type immune response; downregulation of T-helper 1 type immune response
Parent terms: is a negative regulation of adaptive immune response based on somatic recombination of immune receptors built from immunoglobulin superfamily domains; is a regulation of T-helper 1 type immune response
Regulates: negatively regulates T-helper 1 type immune response
Child terms with annotated genes: negative regulation of T-helper 1 cell differentiation (4)
